Brachyolmia
Homo sapiens, Harmonizome dataset DISEASES Text-mining Gene-Disease Association Evidence Scores 2025

An osteochondrodysplasia characterized by generalized platyspondyly without significant long bone abnormalities and short stature. (Human Disease Ontology, DOID_0050690)

Set type: disease
Association: gene-disease associations from automated text-mining of biomedical literature
Measurement: association by text-mining

Genes (111):
- TRPV4 (transient receptor potential cation channel subfamily V member 4)
- PAPSS2 (3'-phosphoadenosine 5'-phosphosulfate synthase 2)
- LTBP3 (latent transforming growth factor beta binding protein 3)
- LTBP2 (latent transforming growth factor beta binding protein 2)
- PACSIN3 (protein kinase C and casein kinase substrate in neurons 3)
- ZNF736 (zinc finger protein 736)
- ZNF594 (zinc finger protein 594)
- PAPSS1 (3'-phosphoadenosine 5'-phosphosulfate synthase 1)
- IGFL3 (IGF like family member 3)
- TRPV3 (transient receptor potential cation channel subfamily V member 3)
- SLC26A2 (solute carrier family 26 member 2)
- TRPV2 (transient receptor potential cation channel subfamily V member 2)
- MCOLN3 (mucolipin TRP cation channel 3)
- ACAN (aggrecan)
- MCOLN1 (mucolipin TRP cation channel 1)
- SLC13A1 (solute carrier family 13 member 1)
- TRPV6 (transient receptor potential cation channel subfamily V member 6)
- SLC10A7 (solute carrier family 10 member 7)
- IHH (Indian hedgehog signaling molecule)
- WDR72 (WD repeat domain 72)
- CABP2 (calcium binding protein 2)
- TRPV1 (transient receptor potential cation channel subfamily V member 1)
- TRPC1 (transient receptor potential cation channel subfamily C member 1)
- COL2A1 (collagen type II alpha 1 chain)
- SDK2 (sidekick cell adhesion molecule 2)
- TPST2 (tyrosylprotein sulfotransferase 2)
- TRPA1 (transient receptor potential cation channel subfamily A member 1)
- ZNF717 (zinc finger protein 717)
- TRPM8 (transient receptor potential cation channel subfamily M member 8)
- SULT2A1 (sulfotransferase family 2A member 1)
- PIEZO2 (piezo type mechanosensitive ion channel component 2)
- TRPM3 (transient receptor potential cation channel subfamily M member 3)
- CHST14 (carbohydrate sulfotransferase 14)
- SOX9 (SRY-box transcription factor 9)
- PKD2L1 (polycystin 2 like 1, transient receptor potential cation channel)
- ZNF385C (zinc finger protein 385C)
- CHST11 (carbohydrate sulfotransferase 11)
- TMEM165 (transmembrane protein 165)
- SULT1B1 (sulfotransferase family 1B member 1)
- TRPC4 (transient receptor potential cation channel subfamily C member 4)
- TRAPPC2 (trafficking protein particle complex subunit 2)
- CHPF2 (chondroitin polymerizing factor 2)
- CALM3 (calmodulin 3)
- FST (follistatin)
- TRPV5 (transient receptor potential cation channel subfamily V member 5)
- TRPC3 (transient receptor potential cation channel subfamily C member 3)
- CALML6 (calmodulin like 6)
- CALML4 (calmodulin like 4)
- TRPC6 (transient receptor potential cation channel subfamily C member 6)
- CALML3 (calmodulin like 3)
- CALML5 (calmodulin like 5)
- DLX3 (distal-less homeobox 3)
- OS9 (OS9 endoplasmic reticulum lectin)
- ARSB (arylsulfatase B)
- ANXA8L1 (annexin A8 like 1)
- CHST3 (carbohydrate sulfotransferase 3)
- B3GAT3 (beta-1,3-glucuronyltransferase 3)
- S100A3 (S100 calcium binding protein A3)
- MBD3L5 (methyl-CpG binding domain protein 3 like 5)
- PKD2 (polycystin 2, transient receptor potential cation channel)
- ADAMTSL2 (ADAMTS like 2)
- PTH1R (parathyroid hormone 1 receptor)
- SLC35D1 (solute carrier family 35 member D1)
- MAP7 (microtubule associated protein 7)
- TRPM7 (transient receptor potential cation channel subfamily M member 7)
- HS3ST3A1 (heparan sulfate-glucosamine 3-sulfotransferase 3A1)
- CSGALNACT2 (chondroitin sulfate N-acetylgalactosaminyltransferase 2)
- TRPM6 (transient receptor potential cation channel subfamily M member 6)
- TRPM1 (transient receptor potential cation channel subfamily M member 1)
- PRRC1 (proline rich coiled-coil 1)
- EXTL1 (exostosin like glycosyltransferase 1)
- RPS4Y1 (ribosomal protein S4 Y-linked 1)
- TPM3 (tropomyosin 3)
- PXYLP1 (2-phosphoxylose phosphatase 1)
- AMTN (amelotin)
- HOXD8 (homeobox D8)
- TRPM4 (transient receptor potential cation channel subfamily M member 4)
- SLC26A1 (solute carrier family 26 member 1)
- HOXB6 (homeobox B6)
- HS6ST1 (heparan sulfate 6-O-sulfotransferase 1)
- EXTL2 (exostosin like glycosyltransferase 2)
- DYM (dymeclin)
- MBTPS2 (membrane bound transcription factor peptidase, site 2)
- SNORC (secondary ossification center associated regulator of chondrocyte maturation)
- FAM20B (FAM20B glycosaminoglycan xylosylkinase)
- COL10A1 (collagen type X alpha 1 chain)
- FAM20C (FAM20C golgi associated secretory pathway kinase)
- SULT1C3 (sulfotransferase family 1C member 3)
- XYLT1 (xylosyltransferase 1)
- COL9A3 (collagen type IX alpha 3 chain)
- NDST1 (N-deacetylase and N-sulfotransferase 1)
- HOXC4 (homeobox C4)
- ENAM (enamelin)
- KALRN (kalirin RhoGEF kinase)
- HOXA4 (homeobox A4)
- COL9A2 (collagen type IX alpha 2 chain)
- SP9 (Sp9 transcription factor)
- HOXB2 (homeobox B2)
- SULT1C4 (sulfotransferase family 1C member 4)
- DSE (dermatan sulfate epimerase)
- CHST6 (carbohydrate sulfotransferase 6)
- OBSL1 (obscurin like cytoskeletal adaptor 1)
- KCNJ18 (potassium inwardly rectifying channel subfamily J member 18)
- COL11A1 (collagen type XI alpha 1 chain)
- SHOX (SHOX homeobox)
- NPR2 (natriuretic peptide receptor 2)
- TRPC5 (transient receptor potential cation channel subfamily C member 5)
- CHST5 (carbohydrate sulfotransferase 5)
- HSPB8 (heat shock protein family B (small) member 8)
- FGFR3 (fibroblast growth factor receptor 3)
- HS2ST1 (heparan sulfate 2-O-sulfotransferase 1)
